Set: activator
Species: Homo sapiens
Database: Harmonizome dataset GeneRIF Biological Term Annotations
Set type: biological term
Association: gene-biological term associations from literature-supported statements describing functions of genes
Measurement: association by literature curation

Genes (705):
SPINT1 BID CHP1 JAK2 BCL2L11 SERPINB5 PPARG IER2 SSRP1 KITLG RIPK2 FXN IGF2 CD44 NOS2 RXRA CYP3A4 MCL1 RBL1 HNRNPC RAD23A CEBPA IL2 FAM120A ADAMTS5
ADIPOQ PSMB5 SFTPB RHOA KCND3 CNMD CHRNB2 PAX5 HSPD1 RELN SLCO1B3 ACTA2 DOCK4 GDF3 PAIP1 CYP2J2 PRAG1 PGR RAC1 ATF5 E2F8 DKK1 IRF5 GLI3 NOTCH1
AQP5 PKN1 SIRT2 LGALS8 UGT2B15 NOX4 ITGAV MED1 TCF7L2 KAT2B TAB3 SIGMAR1 LIN9 ITGB1 KCNJ12 FUBP1 AURKA ABCA1 PIK3CA MAP4K4 SP3 RND2 THBS1 RB1 IVL
CSF1 SFPQ RASGRP3 UGT2B17 JUP ARHGEF7 CBS TRIM28 WRN NDUFA13 STK3 LRP1 SPI1 TAB2 NOX1 PPARA IL1B TGFB1 CFTR GLUD1 DLK1 ITGA5 FGG SRC SMAD7
SERPINI1 KLF14 GLI1 SNAI2 PLA2G4A IGF1 NAB2 SRXN1 NLRC4 EYA2 RASGRP1 SPHK1 PLCB3 AZI2 PAK1 CBFA2T3 VTCN1 MMP9 CASP6 CYBA NFX1 RABEP2 NSMAF MYCBP2 IL13
CREBBP SKI PRKCD CYP2E1 PDPN FGF5 APP RNASEL RHEB MITF PLAT YY1 FAP LILRB1 PRSS57 PKP2 EZR KLF11 SERPINB2 MBL2 PAF1 XBP1 PRKRA CARF TRPM4
SERPINF2 MED25 NGLY1 IRF7 BCL2L1 CDKN1A PDE4A CAPN1 F2R CCL2 RNF114 NFIB ADAM17 MAGEA11 CD80 ERBB2 NELFB ESR2 TNFSF10 PTTG1 ZCCHC12 CXCR4 HMGB1 SPP1 JAK3
GM2A VCP ESCO2 NFIX EGR1 SERPINA3 PARP1 ZBP1 TFCP2L1 DIABLO NR5A2 GNAQ POU3F2 PGAM5 AGAP2 IL7R SYK SMAD3 RAD23B MAPK11 BSG SP1 NOS3 MIR106B GCK
RAD51 MTHFR MASP2 KIAA0586 MMP16 SH3PXD2A CXCL14 HUS1 CXCL8 UBP1 PRKCA POU5F1 PON2 PECAM1 ASGR1 DGCR8 NEWENTRY CYP2B6 NFE2L2 AR AVEN CREB1 IL9R FGFR1 E2F1
SIRT1 CAV1 PSME3 CISD1 CYBB MFGE8 SOCS3 NCOA6 MAPK14 DOK2 HSPA5 BCL11A PKM MMP3 PITHD1 ETV4 PPP5C ZNF652 SERPINA5 PRL VTN IL22 CDKN1B CD200R1 LTB4R2
TP53BP1 NBN NR1I2 FGF2 BRS3 IL10 RAP1GDS1 PDGFC MYC MUC4 IRF4 PIK3CG MIR193B KCNQ2 TMSB4Y OSM HGFAC CREM TNFRSF11A MIR146A MRC2 TAF4B ATXN3 TFAP2A LATS2
SRY ZNF268 RYR1 PAX8 CTNNB1 SPATA12 MET LGALS1 RNU11 DDX5 DLL1 MLXIPL GFAP TNFRSF11B ESRRA BRCA1 BDNF TARDBP BATF TCF3 SFTPA1 XIAP CDKN2A POLR2A DMC1
KCNIP2 ST14 LMTK1 SRA1 RASA1 NFKBIA TSC2 TNFSF11 CDK11B MAPKAPK2 CCND1 TRH DYNLL1 BCR AGT KLHDC10 LIMD1 DUSP4 PLA2G7 PI4KB CTCF PPP6C SOX2 HGF MIR361
FYN DUSP1 PTPRE ABL1 HNF4A TH ITGB2 ARHGEF25 VAV1 PFN2 PSMA3 LNPEP DOCK1 ANXA2 HDAC1 VDR CHRNA4 SPARC EDN1 CDCA5 NNMT VDAC1 CDH1 HNRNPAB TRAF2
AMER1 CIC FGF1 CCN2 ERBB3 PDGFD LBH ADCYAP1 CCL26 TNFRSF10A CADPS GSN LEP MELTF FGF4 PDCD4 ATF4 MTOR MIR193A ISL1 DAOA KBTBD7 HNF1B CXCL1 JUNB
KLF1 GCG STAT3 DAO TRPM3 FOS THPO CTTN BBC3 GTF2F1 ITGB3BP KNG1 ERG PLAU CSF3 DRD2 KLK7 ETV6 HMOX1 SOS1 RBM14 MAPK3 SPINT2 THBD PGF
ROCK1 EIF4G2 MUC1 PTGS2 KIF5B FASLG FAS ICOS FOXO3 RPRD1B BCL2 TRPV6 TICAM1 ADORA2B CXCL12 E2F5 CD14 SCARB1 MMP13 PSMD4 TNFAIP3 MIR21 BTG2 JUN SERPINE1
CASP1 FEN1 EN2 MMP20 HRAS TIAM1 NFYA IL18 HIF1A STAT5B ATMIN ARFGEF2 CDK5R1 CD40 MUL1 SORL1 GSK3B RBPJ PINK1 FMR1 TFAP4 TRIB1 CD55 DEF6 FOXO1
MAP3K7 FOXM1 PSME1 ATM HEXB CDK5 KLK14 RANBP2 TRPA1 MRTFA SS18 FZD5 ARF6 FSHB TBX5 EZH2 NFKBIZ FGF7 SLCO1B1 LRP6 MAPK8 TRIM33 RIPK1 ZEB1 MAP3K2
ARPC1B SHOX PRCP MIR124-1 USF1 AMOTL2 PFKFB3 PLD1 MAP3K5 CUX1 SMPD3 S100A10 RAD1 EPO GUCY1A2 GAS6 TLR4 ETS1 C4A B4GALT5 EP300 MIR181A1 MDM2 ORAI1 SLC26A8
PTPN11 LIF MAP2K3 FEZF2 SMAD6 ILF2 UNC119 F3 MDM4 FUSE ACE MST1 KLF9 TNF TPX2 SMAD4 EGFR ESPL1 ILK ESR1 BAX IL6 DVL3 MAG HTATIP2
CEACAM1 REST GH1 TNFRSF13C GLI2 CALM1 HAMP PTPN6 STAT2 APOA1 DNMT1 TRPV3 NHERF1 PROC PIM1 REG4 CDK8 HBG1 GLIS2 NANOG F5 AMBN RAP1A SOX3 PLG
CEBPE AHR MKI67 TNC RPS6KB1 KCNQ3 IFNA1 SIRT3 SYN1 PDE6B GZMB ABCC3 ATF1 PTGDS FKBP8 PODXL FGA TLR3 SERPINC1 MYBL2 DYRK1B SREBF1 CTSB ILF3 LILRB4
JUND RAD9A NCOA2 SMARCA4 VENTX HOXA10 SLC25A4 RARA EN1 NEK2 ZBTB2 OAS3 NEUROD1 SYNPO2 SGK1 AKT1 HDAC3 MAPK1 BIRC5 IL6ST VWF PAX3 IRF1 UNC5CL EIF2AK4
CNN2 CREB3L1 PIM2 NR5A1 CA1 ATF6 CASP8 MMP1 MIR143 IFNB1 HSF4 MECP2 RELA JAK1 HABP2 CPB2 PTPN1 SERPINF1 MBD1 MBOAT4 FRMPD1 RPS6KA5 TP63 KDR MMP2
ADCY7 RUNX1 SERPINB7 NFKB1 KLF4 XPC FZR1 FOXP3 BAK1 STAT5A NOXA1 CPEB1 MYD88 DPYD STAT1 BCL10 TFCP2 HIPK2 JAG1 NPM1 IL9 CEBPB BRAF CCNT1 ALK
SH3GLB1 DNM2 CP FES PLAUR TCF12 VNN2 MMP12 EGF GPSM1 MAML1 VEGFA TAF4 HOXA11 PTGIS TRPV1 IL12RB2 PLPP5 ADAMTS4 KL POU5F1B NFATC3 PPP3CA MASP1 C4B
TP53 PTN F2 ABCC6 ITGB6 IFNG IL17A CYP2C9 F7 PPP2CA COIL TAL1 STAT6 RASAL1 S100A4 HK2 IL1A TNFRSF17 ZNF143 PTPA BST2 ZNF148 EIF2AK2 MIR155 CCL5
BACH1 CYP11A1 PRDX6 GCKR MAPT
